Gene set: Carbon Tetrachloride
Species: Homo sapiens
Database: Harmonizome dataset CTD Gene-Chemical Interactions
Link: http://ctdbase.org/detail.go?type=chem&acc=D002251
Set type: chemical
Association: gene-chemical associations by manual literature curation
Measurement: association by literature curation

Genes (362):
LEP, JUND, FAS, ANGPT1, SLC24A3, CCNF, BAD, CD36, IL10, GOT1, ADA, INHBA, LGALS7, CYCS, CAPN1, PLAUR, RB1, IL1B, FGF9, ALOX5, GRM3, MTTP, SMPD2, SLC1A3, E2F1,
CDK4, STX2, ENPP2, MYD88, VIM, FGF2, ADIPOQ, ILK, AGTR2, CCR2, BCL2, ELN, TGFB1, GGT1, PVR, MET, NPPA, SERPINH1, CHM, HMOX1, FGB, IL4, MAPK9, APOB, RIDA,
SPP1, MKI67, PDIA3, GJA1, IL11, CCND1, PAFAH2, DES, ABCC3, COL1A2, SLC22A1, ALDH1B1, TNFRSF1B, NT5E, MAPK3, SLC6A6, IL6ST, TXNRD1, SELENBP1, ADAMTS13, ALDH2, GSR, DNASE2B, IL6, AXL,
EDN1, BCL2L1, CEBPA, SCNN1B, BTD, BAMBI, MMP2, F2, FN1, SLC34A2, CAST, NFE2L2, FGF1, FABP1, CRYAB, LGALS3, PLG, IFNG, PLAT, CCN2, GPT, SERPINA1, ATF3, RBP1, ALB,
GFER, CASP3, SMAD4, SDS, SLC22A8, KCNN4, SMAD3, ACTB, EIF2AK3, PURB, PKM, FOXF1, TGM2, SLC20A1, UCP2, IL17A, SCNN1G, ABCB1, ORM1, FARP2, HSPA5, CD44, PPARD, SULT1C2, CYGB,
PDE2A, PTPRC, MMP1, ALDH1L1, MCAM, RPS6KA1, TRPM7, BMP2, TIMP1, RBL2, HP, POMC, TNFSF10, RGN, COL1A1, AK4, CDKN1B, IP6K1, SARDH, SULT1A1, HMGB1, IGF1, COL3A1, NOS2, MX2,
KCNMB1, STAT3, NFKBIE, KRT19, IL2RA, CEBPB, TEK, PPARG, GSTP1, ADORA1, BCKDHA, TIMP2, CAMK1, RELA, HSPB1, XDH, HGF, SCNN1A, CASP8, TLR4, YBX1, NGF, TNFRSF12A, RBL1, JUN,
GJA5, CCL5, SLC9A3, BDKRB2, GPT2, ANXA3, ABL1, TBXAS1, PCNA, PTAFR, CXCL12, DMGDH, ABCC1, MMP13, SMAD7, INHBC, NUPR1, BAK1, SLC12A3, C3AR1, GSTA1, PTEN, FMO1, BAX, NOTCH2,
IL33R, CDK2, NFKBIA, FADS1, SLC10A1, BGLAP, IRS2, CCL2, FBN1, S100A4, TNFRSF1A, AKT1, FLT1, TBXA2R, APOE, SOD1, MME, SMAD2, GPX1, CYP1A1, KNG1, BCL2L11, OSM, F2R, ME1,
EGF, TF, DNMT1, TNF, ALPL, VWF, CPS1, PEBP1, KCNMA1, HSP90B1, HIF1A, ACTA2, CCND2, SLC2A5, ALOX15, CYP2E1, PPARA, ACE, IL5, NR1I3, SCN3B, MMP12, HSPD1, SLC7A9, PTGS2,
CKB, HSPA1B, COL18A1, FOS, ALOX5AP, PARP1, SLC1A2, BDKRB1, CDKN1A, SLC40A1, KDR, P4HB, HAVCR1, ALDH1A1, PDGFRB, SLC13A2, GFAP, HSPB3, AQP2, ADGRE1, SMAD1, MAPK1, CXCR4, SUCLG1, IFNA1,
CASP12, PON1, ADORA2A, NR1H2, AFP, S1PR2, ITGAM, GCG, ANGPT2, MMP9, FPR1, TM4SF4, TFRC, BIRC5, MMP16, ASAH2, PHKA1, ABCC2, PTPRO, PAH, SLC25A4, SLC12A1, MCM7, MPO, ABCC8,
ABCC4, NOS1, IGF1R, AMPD2, IL1A, PON3, IL23A, MAPK14, DDT, PRDX2, CAT, OSMR, CYBB, ADM, IL13, GAS6, SORD, NOX4, CASP9, MGAT5, HSD11B2, GSTM1, HSPA1A, CXCL10, PTGS1,
CD68, VLDLR, AGT, EDNRB, MMP3, MAPK8, ABCG1, IL2, PDGFB, SLC6A13, MECP2, GJB1, SLC7A1, CCNB1, CXCL1, NDRG2, HABP2, CCNDBP1, FGFR4, NOS3, GCLC, PECAM1, GHRHR, SLC16A10, CYP1A2,
FASLG, CNR2, TLR2, ACHE, NFKB1, ABCC6, PLAU, IL22, ADRA2B, CYP2C9, GLUD1, LEPR
